Organism: Mus musculus
Source: Alliance of Genome Resources curated wild-type expression (part 1 of 5)
Aspect: anatomical structure

Genes expressed here (2415):
- Ppip5k2: (TS23, RNA in situ) PMID:21267068
- Dpp6: (TS23, RNA in situ) PMID:21267068
- Acaa1b: (TS23, RNA in situ) PMID:21267068
- Osbpl10: (TS23, RNA in situ) PMID:21267068
- Zfp385a: (TS22, knock-in reporter) PMID:10585558
- Nfkb2: (TS23, RNA in situ) PMID:21267068
- Gfra4 (glial cell line derived neurotrophic factor family receptor alpha 4): (TS28, RT-PCR) PMID:10860579
- Erbb3: (TS17, RNA in situ) PMID:25038043; (TS23, RNA in situ) PMID:21267068; 1 more
- 4930599N23Rik: (TS23, RNA in situ) PMID:21267068
- Ebf1: (TS20, immunohistochemistry) PMID:8756438; (TS26, immunohistochemistry) PMID:8876243; 1 more
- Mtmr7: (TS23, RNA in situ) PMID:21267068
- Ewsr1: (TS27, RNA in situ) PMID:16033648
- Phyh: (TS23, RNA in situ) PMID:21267068
- Rgcc: (TS23, RNA in situ) PMID:21267068
- Serinc3: (TS23, RNA in situ) PMID:21267068
- Arhgdig: (TS23, RNA in situ) PMID:21267068
- 1700025G04Rik (RIKEN cDNA 1700025G04 gene): (TS23, RNA in situ) PMID:21267068
- Hmga1 (high mobility group AT-hook 1): (TS20, RNA in situ) PMID:8957086
- Adarb2: (TS23, RNA in situ) PMID:21267068
- Hic1: (TS21, knock-in reporter) PMID:21309068
- Dync1i1: (TS23, RNA in situ) PMID:21267068
- Faah: (TS23, RNA in situ) PMID:21267068
- Meis2: (TS21, RT-PCR) PMID:19877281
- Npffr2: (TS23, RNA in situ) PMID:21267068
- Bcat1: (TS23, RNA in situ) PMID:21267068
- Sp1 (trans-acting transcription factor 1): (TS26, immunohistochemistry) PMID:14576192
- Idh3a: (TS23, RNA in situ) PMID:21267068
- Fos: (TS22, RT-PCR) PMID:11731234
- Aqp4: (TS23, RNA in situ) PMID:21267068
- Snx11: (TS23, RNA in situ) PMID:21267068
- Son: (TS27, RNA in situ) PMID:16033648
- Abr: (TS23, RNA in situ) PMID:21267068
- Epha2: (TS22, immunohistochemistry) PMID:8183555
- Gabrb3: (TS23, RNA in situ) PMID:21267068
- Mir296: (TS23, RNA in situ) PMID:21267068
- Atp6v1g1: (TS23, RNA in situ) PMID:21267068
- Mtus2: (TS23, RNA in situ) PMID:21267068; (TS19, RNA in situ) PMID:19806667
- Set: (TS26, RNA in situ) PMID:10847589
- Tas2r143: (TS23, RNA in situ) PMID:21267068
- Tusc3: (TS23, RNA in situ) PMID:21267068
- Epha6: (TS23, RNA in situ) PMID:21267068
- Pcbp2: (TS27, RNA in situ) PMID:16033648
- Trpv2: (TS23, RNA in situ) PMID:21267068
- Gfra1: (TS27, RNA in situ) PMID:9448325; (TS23, RNA in situ) PMID:21267068; 1 more
- Fbxo42: (TS23, RNA in situ) PMID:21267068
- Pou4f1: (TS27, RNase protection) PMID:7904822; (TS20, immunohistochemistry) PMID:14643678; 23 more
- Ago3: (TS27, RNA in situ) PMID:16033648
- Srgap3: (TS19, RNA in situ) PMID:19137586
- Mpp3: (TS23, RNA in situ) PMID:21267068
- Hes1: (TS17, immunohistochemistry) PMID:16508307
- Mir297-1: (TS23, RNA in situ) PMID:21267068
- Prkcq: (TS17, RNA in situ) PMID:11335134; (TS20, RNA in situ) PMID:11335134; 1 more
- Atp6v0d1: (TS23, RNA in situ) PMID:21267068
- Ppargc1a: (TS23, RNA in situ) PMID:21267068; (TS27, RNA in situ) PMID:16033648
- 4921513I03Rik: (TS23, RNA in situ) PMID:21267068
- Nup88: (TS27, RNA in situ) PMID:16033648
- Pdgfrb: (TS23, immunohistochemistry) PMID:1324805
- Ap3m2: (TS23, RNA in situ) PMID:21267068
- Paqr4: (TS23, RNA in situ) PMID:21267068
- Tfip11: (TS23, RNA in situ) PMID:21267068
- Tmem63b: (TS23, RNA in situ) PMID:21267068
- U2af2 (U2 small nuclear ribonucleoprotein auxiliary factor (U2AF) 2): (TS27, RNA in situ) PMID:16033648
- Alkbh8: (TS23, RNA in situ) PMID:21267068
- Slc45a3: (TS23, RNA in situ) PMID:21267068
- Ring1: (TS21, RNA in situ) PMID:9312051
- Cd59a: (TS23, RNA in situ) PMID:21267068
- Snap91: (TS23, RNA in situ) PMID:21267068
- Ces2g: (TS23, RNA in situ) PMID:21267068
- Ackr1: (TS23, RNA in situ) PMID:21267068
- Map2k4: (TS23, RNA in situ) PMID:21267068; (TS19, RNA in situ) PMID:10095085
- Als2: (TS23, RNA in situ) PMID:21267068
- Mllt11: (TS17, RNA in situ) PMID:24839873; (TS23, RNA in situ) PMID:21267068
- Cdh13: (TS23, RNA in situ) PMID:21267068
- Nedd4l: (TS23, RNA in situ) PMID:21267068
- B3galnt1: (TS23, RNA in situ) PMID:21267068
- Mien1: (TS23, RNA in situ) PMID:21267068
- Mapk1ip1: (TS23, RNA in situ) PMID:21267068
- Rap1gap: (TS23, RNA in situ) PMID:21267068
- Etnk1: (TS23, RNA in situ) PMID:21267068
- Akap11: (TS23, RNA in situ) PMID:21267068
- Trnau1ap: (TS27, RNA in situ) PMID:16033648
- Atp6v1b1: (TS24, RNA in situ) PMID:7945239; (TS23, RNA in situ) PMID:21267068
- Smarca4 (SWI/SNF related, matrix associated, actin dependent regulator of chromatin, subfamily a, member 4): (TS21, RNA in situ) PMID:7904967; (TS23, RNA in situ) PMID:7904967; 1 more
- Nuak1: (TS23, RNA in situ) PMID:21267068
- Bcor (BCL6 interacting corepressor): (TS22, RNA in situ) PMID:17344103
- Dlg4: (TS23, RNA in situ) PMID:21267068
- Synm: (TS25, immunohistochemistry) PMID:16817202
- Bex3: (TS21, RNA in situ) PMID:33100228
- Slc6a1: (TS21, RT-PCR) PMID:19877281
- Phf24 (PHD finger protein 24): (TS23, RNA in situ) PMID:21267068
- Astn2: (TS23, RNA in situ) PMID:21267068
- Mapk11: (TS23, RNA in situ) PMID:21267068
- Frmd4a: (TS23, RNA in situ) PMID:21267068
- Wdr47: (TS23, RNA in situ) PMID:21267068
- Daam2: (TS17, RNA in situ) PMID:15533824
- Rprm: (TS23, RNA in situ) PMID:21267068
- Rogdi: (TS22, RNA in situ) PMID:38172607; (TS23, RNA in situ) PMID:21267068
- Dcx: (TS23, RNA in situ) PMID:21267068
- Ap1m2: (TS27, RNA in situ) PMID:11591131
- Mospd1: (TS23, RNA in situ) PMID:21267068
- Exoc4: (TS23, RNA in situ) PMID:21267068
- Plp1: (TS21, immunohistochemistry) PMID:15139298; (TS16, RNA in situ) PMID:1737990; 2 more
- Ppme1: (TS23, RNA in situ) PMID:21267068
- Htt: (TS22, RNA in situ) PMID:8528205
- Cinp: (TS23, RNA in situ) PMID:21267068
- Serpine2: (TS23, RNA in situ) PMID:21267068
- Ca10: (TS23, RNA in situ) PMID:21267068
- Pnma2: (TS23, RNA in situ) PMID:21267068
- Mafb: (TS23, RNA in situ) PMID:21267068
- Chrna3: (TS23, RNA in situ) PMID:21267068
- Tubg2: (TS23, RNA in situ) PMID:21267068
- Get3: (TS23, RNA in situ) PMID:21267068
- AU021063: (TS23, RNA in situ) PMID:21267068
- Mir27b: (TS20, RNA in situ) PMID:27471470
- Nceh1: (TS23, RNA in situ) PMID:21267068
- Larp6: (TS23, RNA in situ) PMID:21267068
- Dstn: (TS23, RNA in situ) PMID:21267068
- Phf6: (TS23, RNA in situ) PMID:21267068
- Rad51b (RAD51 paralog B): (TS23, RNA in situ) PMID:21267068
- Ckap5: (TS23, RNA in situ) PMID:21267068
- Cyc1: (TS21, RT-PCR) PMID:19877281
- Barx1: (TS20, RNA in situ) PMID:9122247
- Rasa4: (TS21, RT-PCR) PMID:19877281; (TS23, RNA in situ) PMID:21267068
- Slc39a3: (TS23, RNA in situ) PMID:21267068
- Dnajc6: (TS23, RNA in situ) PMID:21267068
- Fabp5: (TS23, RNA in situ) PMID:21267068
- Usp32: (TS23, RNA in situ) PMID:21267068
- Tlx1: (TS23, RNA in situ) PMID:21267068; (TS20, RNA in situ) PMID:7908826; 4 more
- Ascc1: (TS27, RNA in situ) PMID:16033648; (TS25, RNA in situ) PMID:26924529
- Hrk: (TS26, RNA in situ) PMID:9555074
- Caml: (TS23, RNA in situ) PMID:21267068
- Mir466b-5: (TS23, RNA in situ) PMID:21267068
- Fzd8: (TS19, RNA in situ) PMID:18364260
- Trp53i11: (TS23, RNA in situ) PMID:21267068
- Adam11: (TS23, RNA in situ) PMID:21267068; (TS28, RNA in situ) PMID:12088751
- Mir669a-3: (TS23, RNA in situ) PMID:21267068
- Kif1a (kinesin family member 1A): (TS23, RNA in situ) PMID:21267068
- Zfp536 (zinc finger protein 536): (TS23, RNA in situ) PMID:21267068
- Lrig2: (TS17, RNA in situ) PMID:18848646
- Bax: (TS22, RT-PCR) PMID:11731234
- Wdr11: (TS23, RNA in situ) PMID:21267068
- Map7d2: (TS23, RNA in situ) PMID:21267068
- Wwox: (TS25, immunohistochemistry) PMID:15026124
- Nme1: (TS23, RNA in situ) PMID:16082520; (TS26, RNA in situ) PMID:16082520; 1 more
- Vsnl1: (TS25, immunohistochemistry) PMID:22138150
- Ndufs5-ps: (TS23, RNA in situ) PMID:21267068
- Pdgfb: (TS23, immunohistochemistry) PMID:1324805; (TS21, immunohistochemistry) PMID:1324805
- Rnasek: (TS23, RNA in situ) PMID:21267068
- D630045J12Rik: (TS23, RNA in situ) PMID:21267068
- C230086J09Rik: (TS23, RNA in situ) PMID:21267068
- Clk3: (TS23, RNA in situ) PMID:21267068
- Gtf2h5: (TS23, RNA in situ) PMID:21267068
- Ntrk2: (TS27, RNA in situ) PMID:9364058; (TS20, immunohistochemistry) PMID:10207144; 17 more
- Cse1l: (TS23, RNA in situ) PMID:21267068
- Elfn1: (TS23, RNA in situ) PMID:21267068
- Chdh: (TS23, RNA in situ) PMID:21267068
- Gria4: (TS23, RNA in situ) PMID:21267068
- Cdr1os: (TS23, RNA in situ) PMID:21267068
- Brap: (TS23, RNA in situ) PMID:21267068
- Sc5d: (TS23, RNA in situ) PMID:21267068
- Stk25: (TS23, RNA in situ) PMID:21267068
- Uqcrc1: (TS23, RNA in situ) PMID:21267068
- Rtn4: (TS28, RNA in situ) PMID:14664809; (TS23, RNA in situ) PMID:21267068
- Sptan1: (TS23, RNA in situ) PMID:21267068
- Nhlrc2 (NHL repeat containing 2): (TS23, RNA in situ) PMID:21267068
- Bcas2: (TS23, RNA in situ) PMID:21267068
- Ctif (CBP80/20-dependent translation initiation factor): (TS23, RNA in situ) PMID:21267068
- Tmod1: (TS23, RNA in situ) PMID:7851652
- Rlbp1: (TS23, RNA in situ) PMID:21267068
- Kdm4b: (TS23, RNA in situ) PMID:21267068
- Hoxd1: (TS21, RNA in situ) PMID:15253936
- Rmp64: (TS23, RNA in situ) PMID:21267068
- Rapgef6: (TS23, RNA in situ) PMID:21267068
- Rtn3: (TS28, RNA in situ) PMID:14664809; (TS23, RNA in situ) PMID:21267068
- Arhgap44: (TS23, RNA in situ) PMID:21267068
- Dner: (TS23, RNA in situ) PMID:21267068
- Tk1: (TS21, RT-PCR) PMID:19877281
- Fah: (TS23, RNA in situ) PMID:21267068
- Nsmf: (TS22, RNA in situ) PMID:15018815
- Slc16a2: (TS23, RNA in situ) PMID:21267068
- Cacna2d1: (TS23, RNA in situ) PMID:21267068
- Syt17: (TS23, RNA in situ) PMID:21267068
- Erc2: (TS23, RNA in situ) PMID:21267068
- Bbln: (TS23, RNA in situ) PMID:21267068
- Slc30a9: (TS23, RNA in situ) PMID:21267068
- Limk2: (TS23, RNA in situ) PMID:21267068
- Nutf2: (TS23, RNA in situ) PMID:21267068
- Rpgr (retinitis pigmentosa GTPase regulator): (TS23, RNA in situ) PMID:21267068
- Gigyf1: (TS23, RNA in situ) PMID:21267068
- Lmod3: (TS23, RNA in situ) PMID:21267068
- Farsa: (TS23, RNA in situ) PMID:21267068
- Ostf1: (TS28, knock-in reporter) PMID:28936620; (TS22, knock-in reporter) PMID:28936620; 1 more
- Eya2: (TS17, knock-in reporter) PMID:33715274; (TS19, RNA in situ) PMID:9006082; 3 more
- Gm10340: (TS23, RNA in situ) PMID:21267068
- Barx2: (TS23, RNA in situ) PMID:21267068
- Sox10: (TS23, RNA in situ) PMID:21267068; (TS21, immunohistochemistry) PMID:17196582; 7 more
- Pomt1: (TS17, RNA in situ) PMID:15383666
- Cyp17a1: (TS26, immunohistochemistry) PMID:7588260; (TS26, immunohistochemistry) PMID:10847589; 2 more
- Eya1: (TS21, RT-PCR) PMID:19877281; (TS21, RNA in situ) PMID:19877281
- Syt5: (TS23, RNA in situ) PMID:21267068
- Hmg20a (high mobility group 20A): (TS23, RNA in situ) PMID:21267068
- Amer1: (TS17, RNA in situ) PMID:20503382; (TS22, RNA in situ) PMID:20503382
- Dcps: (TS23, RNA in situ) PMID:21267068
- Trmt1l: (TS20, knock-in reporter) PMID:17198746; (TS22, knock-in reporter) PMID:17198746; 1 more
- Iars1: (TS23, RNA in situ) PMID:21267068
- Evx2: (TS23, RNA in situ) PMID:21267068
- Nefm: (TS19, immunohistochemistry) PMID:8922422; (TS19, immunohistochemistry) PMID:10207144; 40 more
- Bsn: (TS23, RNA in situ) PMID:21267068
- 4732419C18Rik: (TS23, RNA in situ) PMID:21267068
- Tenm1: (TS23, RNA in situ) PMID:12915301
- Spred3: (TS23, RNA in situ) PMID:21267068
- Abat: (TS23, RNA in situ) PMID:21267068
- Dixdc1: (TS20, RNA in situ) PMID:16378754; (TS22, RNA in situ) PMID:16378754; 1 more
- Lrp11: (TS23, RNA in situ) PMID:21267068
- Pgrmc2 (progesterone receptor membrane component 2): (TS23, RNA in situ) PMID:21267068
- 5230400M03Rik: (TS23, RNA in situ) PMID:21267068
- Reep3: (TS23, RNA in situ) PMID:21267068
- Mt3: (TS23, RNA in situ) PMID:21267068
- Mir24-1: (TS20, RNA in situ) PMID:27471470
- Zfp459: (TS23, RNA in situ) PMID:21267068
- Rbm28: (TS27, RNA in situ) PMID:16033648
- Ppp2r2b: (TS23, RNA in situ) PMID:21267068
- Foxf1: (TS21, RT-PCR) PMID:19877281
- Ttbk2: (TS23, RNA in situ) PMID:21267068
- Ntrk1: (TS17, immunohistochemistry) PMID:10207144; (TS26, immunohistochemistry) PMID:21681751; 21 more
- Ccdc85a: (TS23, RNA in situ) PMID:21267068
- Fgd4: (TS23, RNA in situ) PMID:21267068
- Acvr1: (TS20, RNA in situ) PMID:7577669
- A1cf: (TS27, RNA in situ) PMID:16033648
- Wnk2: (TS23, RNA in situ) PMID:21267068
- Kif21a: (TS23, RNA in situ) PMID:21267068
- Ube4a: (TS23, RNA in situ) PMID:21267068
- Etos1 (ectopic ossification 1): (TS23, RNA in situ) PMID:21267068
- Tap1: (TS23, RNA in situ) PMID:21267068
- Pdxp: (TS23, RNA in situ) PMID:21267068
- Jak2: (TS23, RNA in situ) PMID:21267068
- Celf1: (TS27, RNA in situ) PMID:16033648
- Rbmxl2: (TS27, RNA in situ) PMID:16033648
- Nav1: (TS23, RNA in situ) PMID:21267068
- Extl3: (TS23, RNA in situ) PMID:21267068
- Srsf11: (TS27, RNA in situ) PMID:16033648
- Smad3: (TS23, RNA in situ) PMID:11231077
- Foxj3 (forkhead box J3): (TS19, RNA in situ) PMID:15366017
- Nap1l3 (nucleosome assembly protein 1-like 3): (TS23, RNA in situ) PMID:21267068
- Cep68: (TS23, RNA in situ) PMID:21267068
- Slc35f1: (TS23, RNA in situ) PMID:21267068
- A930018M24Rik: (TS23, RNA in situ) PMID:21267068
- Mup5: (TS23, RNA in situ) PMID:21267068
- Crmp1: (TS23, RNA in situ) PMID:21267068
- Fbxo7: (TS23, RNA in situ) PMID:21267068
- Dync1h1: (TS23, RNA in situ) PMID:21267068
- Rbm46: (TS23, RNA in situ) PMID:21267068
- Pfn2: (TS23, RNA in situ) PMID:21267068
- Lnpk: (TS23, RNA in situ) PMID:21267068
- Crip2: (TS23, RNA in situ) PMID:21267068
- Lsm7: (TS27, RNA in situ) PMID:16033648
- Agap1 (ArfGAP with GTPase domain, ankyrin repeat and PH domain 1): (TS23, RNA in situ) PMID:21267068
- Timm8b: (TS23, RNA in situ) PMID:21267068
- Trh: (TS23, RNA in situ) PMID:21267068
- Atp2b2: (TS23, RNA in situ) PMID:21267068
- Tubb6: (TS23, RNA in situ) PMID:21267068
- Camk2g: (TS23, RNA in situ) PMID:21267068
- Cops5 (COP9 signalosome subunit 5): (TS23, RNA in situ) PMID:15183309; (TS23, RNA in situ) PMID:21267068; 3 more
- Prkg1 (protein kinase, cGMP-dependent, type I): (TS23, RNA in situ) PMID:21267068
- Pfkp: (TS23, RNA in situ) PMID:21267068
- Pnisr: (TS23, RNA in situ) PMID:21267068
- Rbpms: (TS27, RNA in situ) PMID:16033648
- Bmpr2: (TS20, RNA in situ) PMID:24052814; (TS23, RNA in situ) PMID:21267068
- Trappc2 (trafficking protein particle complex 2): (TS23, RNA in situ) PMID:21267068
- Fus: (TS27, RNA in situ) PMID:16033648
- Syna: (TS23, RNA in situ) PMID:21267068
- Pde10a: (TS23, RNA in situ) PMID:21267068
- Kidins220: (TS23, RNA in situ) PMID:21267068
- Prpsap2: (TS23, RNA in situ) PMID:21267068
- Trp53bp1: (TS23, RNA in situ) PMID:21267068
- Gfi1: (TS20, RNA in situ) PMID:12441305
- Sema6d: (TS23, RNA in situ) PMID:21267068
- Amigo1: (TS21, RNA in situ) PMID:12629050; (TS17, RNA in situ) PMID:18848646
- Firre: (TS23, RNA in situ) PMID:21267068
- Epha8: (TS23, RNA in situ) PMID:21267068
- Izumo4: (TS23, RNA in situ) PMID:21267068
- Nme2: (TS26, RNA in situ) PMID:16082520; (TS21, RNA in situ) PMID:16082520; 1 more
- Slc22a12: (TS23, RNA in situ) PMID:21267068
- Prlr: (TS21, RT-PCR) PMID:19877281
- Sacs: (TS23, RNA in situ) PMID:21267068
- Tmem150c: (TS23, RNA in situ) PMID:21267068
- Id1: (TS20, RNA in situ) PMID:7637581; (TS17, RNA in situ) PMID:8989524
- Coq10a: (TS23, RNA in situ) PMID:21267068
- Rere: (TS23, RNA in situ) PMID:21267068
- Spire2: (TS23, RNA in situ) PMID:21267068
- Thsd7b: (TS21, RNA in situ) PMID:16139508
- Map6: (TS23, RNA in situ) PMID:21267068
- Chl1: (TS21, RT-PCR) PMID:19877281
- Magec2 (MAGE family member C2): (TS23, RNA in situ) PMID:21267068
- Por: (TS23, RNA in situ) PMID:21267068
- Tgfbi: (TS23, RNA in situ) PMID:21267068; (TS22, RNA in situ) PMID:12963107
- Cntn1: (TS23, RNA in situ) PMID:21267068
- Mir466b-8: (TS23, RNA in situ) PMID:21267068
- Mindy2 (MINDY lysine 48 deubiquitinase 2): (TS23, RNA in situ) PMID:21267068
- Lmbrd2: (TS23, RNA in situ) PMID:21267068
- Olfml2b: (TS23, RNA in situ) PMID:21267068
- Uqcrb: (TS23, RNA in situ) PMID:21267068
- App: (TS20, immunohistochemistry) PMID:8207383; (TS21, immunohistochemistry) PMID:8207383; 1 more
- Mmd: (TS23, RNA in situ) PMID:21267068
- Cdc7: (TS23, RNA in situ) PMID:21267068
- Syt16: (TS23, RNA in situ) PMID:21267068
- Tmub2: (TS23, RNA in situ) PMID:21267068
- Rbmx: (TS27, RNA in situ) PMID:16033648
- Ywhab: (TS23, RNA in situ) PMID:21267068
- Prkra: (TS27, RNA in situ) PMID:16033648
- Usp15 (ubiquitin specific peptidase 15): (TS23, RNA in situ) PMID:21267068
- Mir669a-8: (TS23, RNA in situ) PMID:21267068
- Atp6v0b: (TS23, RNA in situ) PMID:21267068
- Celf5: (TS27, RNA in situ) PMID:16033648
- Sgcb: (TS23, RNA in situ) PMID:21267068
- P2rx3: (TS17, immunohistochemistry) PMID:12351197; (TS23, RNA in situ) PMID:21267068; 4 more
- Sv2b: (TS23, RNA in situ) PMID:21267068
- Scn2b: (TS23, RNA in situ) PMID:21267068
- Gabbr1: (TS23, RNA in situ) PMID:21267068
- Nipsnap1: (TS23, RNA in situ) PMID:21267068
- Spry2: (TS20, RNA in situ) PMID:11960706
- Dcun1d4: (TS23, RNA in situ) PMID:21267068
- Zdhhc2: (TS23, RNA in situ) PMID:21267068
- Zfp870: (TS23, RNA in situ) PMID:21267068
- Hnrnpab: (TS27, RNA in situ) PMID:16033648
- Bkgd: (TS23, RNA in situ) PMID:21267068
- Itch: (TS23, RNA in situ) PMID:21267068
- Mtcl1: (TS23, RNA in situ) PMID:21267068
- Megf9 (multiple EGF-like-domains 9): (TS27, immunohistochemistry) PMID:16981854; (TS26, immunohistochemistry) PMID:16981854
- Psme4: (TS23, RNA in situ) PMID:21267068
- Lztr1: (TS23, RNA in situ) PMID:21267068
- Tceal5: (TS21, RNA in situ) PMID:33100228
- Zfp763 (zinc finger protein 763): (TS23, RNA in situ) PMID:21267068
- Apex1: (TS23, RNA in situ) PMID:21267068
- Stau2 (staufen double-stranded RNA binding protein 2): (TS23, RNA in situ) PMID:21267068; (TS27, RNA in situ) PMID:16033648
- Snhg11: (TS23, RNA in situ) PMID:21267068
- Prkcd: (TS21, knock-in reporter) PMID:23305608; (TS21, immunohistochemistry) PMID:23305608; 1 more
- Dubr: (TS23, RNA in situ) PMID:21267068
- Efna5: (TS20, RNA in situ) PMID:20014408
- Fsd1: (TS23, RNA in situ) PMID:21267068
- Zeb2: (TS21, RNA in situ) PMID:15006694; (TS17, RNA in situ) PMID:16957952; 1 more
- Tom1l1: (TS23, RNA in situ) PMID:21267068
- Srp14: (TS23, RNA in situ) PMID:21267068
- Ipo13: (TS23, RNA in situ) PMID:21267068
- Opcml: (TS23, RNA in situ) PMID:21267068; (TS20, RNA in situ) PMID:39349721
- Camk2b: (TS23, RNA in situ) PMID:21267068
- Ephx1: (TS23, RNA in situ) PMID:21267068
- Pcdhb19: (TS23, RNA in situ) PMID:21267068
- Crabp2: (TS23, RNA in situ) PMID:21267068
- S100a7a: (TS23, RNA in situ) PMID:21267068
- Gprasp2: (TS23, RNA in situ) PMID:21267068
- Rnf138: (TS23, RNA in situ) PMID:21267068
- Fxyd6: (TS23, RNA in situ) PMID:21267068
- Dclk2: (TS23, RNA in situ) PMID:21267068
- Rbm12: (TS27, RNA in situ) PMID:16033648
- Mir31: (TS22, RNA in situ) PMID:29380422
- Nudt11 (nudix hydrolase 11): (TS23, RNA in situ) PMID:21267068
- Cxxc4: (TS23, RNA in situ) PMID:21267068
- Yaf2: (TS23, RNA in situ) PMID:21267068
- Hdac10: (TS23, RNA in situ) PMID:21267068
- Get1: (TS23, RNA in situ) PMID:21267068
- Sh3glb2: (TS23, RNA in situ) PMID:21267068
- Riok3: (TS23, RNA in situ) PMID:21267068
- Rusc1: (TS23, RNA in situ) PMID:21267068
- Paxbp1: (TS23, RNA in situ) PMID:21267068
- Col4a3: (TS27, RNA in situ) PMID:16033648
- Pepd: (TS23, RNA in situ) PMID:21267068
- Eno2: (TS23, RNA in situ) PMID:21267068; (TS26, immunohistochemistry) PMID:7588260
- Psd4: (TS23, RNA in situ) PMID:21267068
- Immt (inner membrane protein, mitochondrial): (TS23, RNA in situ) PMID:21267068
- Prox2 (prospero homeobox 2): (TS21, RNA in situ) PMID:19877281; (TS21, RT-PCR) PMID:19877281
- Robo1: (TS25, RNA in situ) PMID:10433822
- Plppr2: (TS23, RNA in situ) PMID:21267068
- Zfp954: (TS23, RNA in situ) PMID:21267068
- Esyt1: (TS23, RNA in situ) PMID:21267068
- Vti1a: (TS24, immunohistochemistry) PMID:21262811; (TS26, RT-PCR) PMID:21262811; 2 more
- Ppfia3: (TS23, RNA in situ) PMID:21267068
- Atp6v1c1: (TS23, RNA in situ) PMID:21267068
- Lrfn3: (TS17, RNA in situ) PMID:18848646
- Fxr2: (TS27, RNA in situ) PMID:16033648
- Psma3: (TS23, RNA in situ) PMID:21267068
- Carmil3: (TS23, RNA in situ) PMID:21267068
- Fkbp15: (TS23, RNA in situ) PMID:21267068
- Mapk8ip1: (TS23, RNA in situ) PMID:21267068
- Stk10: (TS23, RNA in situ) PMID:21267068
- Ppp1r1a: (TS23, RNA in situ) PMID:21267068
- Runx3: (TS20, RNA in situ) PMID:11969258; (TS23, RNA in situ) PMID:21267068
- Nsun2: (TS17, RNA in situ) PMID:23816522
- Snurf: (TS23, RNA in situ) PMID:21267068
- Jkamp: (TS23, RNA in situ) PMID:21267068
- Gapvd1: (TS23, RNA in situ) PMID:21267068
- Tfap2b: (TS21, RNA in situ) PMID:15253936
- Usp20: (TS23, RNA in situ) PMID:21267068
- Gata3: (TS21, RNA in situ) PMID:15253936; (TS17, RNA in situ) PMID:7956841
- Rabac1: (TS23, RNA in situ) PMID:21267068
- Sltm (SAFB-like, transcription modulator): (TS27, RNA in situ) PMID:16033648
- Zcchc17: (TS27, RNA in situ) PMID:16033648
- Ide: (TS23, RNA in situ) PMID:21267068
- Patz1: (TS23, RNA in situ) PMID:21267068
- Mfng: (TS17, RNA in situ) PMID:9187150
- Eml6: (TS23, RNA in situ) PMID:21267068
- Zbed6 (zinc finger, BED type containing 6): (TS23, RNA in situ) PMID:21267068
- Ppp1r2: (TS23, RNA in situ) PMID:21267068
- Il4ra: (TS23, RNA in situ) PMID:21267068
- Sf1: (TS27, RNA in situ) PMID:16033648
- Igf2bp3: (TS27, RNA in situ) PMID:16033648
- Ids: (TS22, RNA in situ) PMID:20503373
- Tbc1d8: (TS23, RNA in situ) PMID:21267068
- Syne4: (TS23, RNA in situ) PMID:21267068
- Abhd5: (TS23, RNA in situ) PMID:21267068
- Mir674: (TS23, RNA in situ) PMID:21267068
- Shc4: (TS20, RNA in situ) PMID:22948967; (TS23, immunohistochemistry) PMID:21117147
- Crot: (TS22, RNA in situ) PMID:28335007
- Zeb1: (TS19, knock-in reporter) PMID:16598713; (TS17, knock-in reporter) PMID:16598713; 3 more
- Gdf6: (TS23, RNA in situ) PMID:21267068
- Frrs1l: (TS28, knock-in reporter) PMID:27236917
- Sybu: (TS23, RNA in situ) PMID:21267068
- Prmt6: (TS27, RNA in situ) PMID:16033648
- Syngr3: (TS23, RNA in situ) PMID:21267068
- Ehd3: (TS23, RNA in situ) PMID:21267068
- Med25 (mediator complex subunit 25): (TS23, RNA in situ) PMID:21267068
- Srsf2: (TS27, RNA in situ) PMID:16033648
- C9orf72: (TS23, RNA in situ) PMID:21267068
- Ddx19a: (TS27, RNA in situ) PMID:16033648
- Chml: (TS23, RNA in situ) PMID:21267068
- Zcchc4: (TS27, RNA in situ) PMID:16033648
- Pja2: (TS23, RNA in situ) PMID:21267068
- Acat2: (TS23, RNA in situ) PMID:21267068
- Mir466b-7 (microRNA 466b-7): (TS23, RNA in situ) PMID:21267068
- Zfp60: (TS23, RNA in situ) PMID:21267068
- Spart: (TS23, RNA in situ) PMID:21267068
- Slitrk1: (TS23, RNA in situ) PMID:21267068; (TS26, RNA in situ) PMID:19924824
- Echdc2: (TS23, RNA in situ) PMID:21267068
- Vps33b: (TS23, RNA in situ) PMID:21267068
- Prex1: (TS22, RNA in situ) PMID:15858067; (TS20, RNA in situ) PMID:15858067
- Ctse: (TS23, RNA in situ) PMID:21267068
- Tspan7: (TS23, RNA in situ) PMID:21267068
- Scg5: (TS23, RNA in situ) PMID:21267068; (TS26, RNA in situ) PMID:7824189
- Gpr26: (TS22, RNA in situ) PMID:17363172
- Echdc1: (TS23, RNA in situ) PMID:21267068
- Rem2: (TS23, RNA in situ) PMID:21267068
- Tmcc3: (TS22, RNA in situ) PMID:27697108
- Smap2: (TS23, RNA in situ) PMID:21267068
- Cacna1a: (TS23, RNA in situ) PMID:21267068
- Mir210: (TS23, RNA in situ) PMID:21267068
- Gng3: (TS23, RNA in situ) PMID:21267068
- Tle2: (TS20, immunohistochemistry) PMID:9874198; (TS23, RNA in situ) PMID:21267068
- Bicd1: (TS23, RNA in situ) PMID:21267068
- Plcxd2: (TS23, RNA in situ) PMID:21267068
- Socs3: (TS25, RNA in situ) PMID:10867663
- Slc27a1: (TS23, RNA in situ) PMID:21267068
- Chst15: (TS23, RNA in situ) PMID:21267068
- Gpank1: (TS27, RNA in situ) PMID:16033648
- Plpp3 (phospholipid phosphatase 3): (TS20, immunohistochemistry) PMID:19123136; (TS18, knock-in reporter) PMID:19123136
- Cisd1: (TS23, RNA in situ) PMID:21267068
- Map2: (TS23, RNA in situ) PMID:21267068
- Cycs: (TS23, RNA in situ) PMID:21267068
- Tifa: (TS23, RNA in situ) PMID:21267068
- Tsc22d1: (TS21, RNA in situ) PMID:10473130
- Prkar1b: (TS23, RNA in situ) PMID:21267068
- Fabp7: (TS21, RNA in situ) PMID:7956838; (TS28, immunohistochemistry) PMID:7956838; 4 more
- Onecut1: (TS25, RNA in situ) PMID:9441665; (TS23, RNA in situ) PMID:21267068
- Hpcal1: (TS23, RNA in situ) PMID:21267068
- Thsd7a: (TS23, RNA in situ) PMID:21267068
- Sorcs1 (sortilin-related VPS10 domain containing receptor 1): (TS22, RNA in situ) PMID:24715575; (TS23, RNA in situ) PMID:21267068; 2 more
- Rtl8b (retrotransposon Gag like 8B): (TS23, RNA in situ) PMID:21267068
- Zmiz2: (TS23, RNA in situ) PMID:21267068
- Pcp4: (TS23, RNA in situ) PMID:21267068
- Dhrs1: (TS23, RNA in situ) PMID:21267068
- Dpf3: (TS20, northern) PMID:11845289; (TS21, northern) PMID:11845289; 4 more
- Taf15: (TS27, RNA in situ) PMID:16033648
- Ctnnd2: (TS20, RNA in situ) PMID:10753311; (TS17, RNA in situ) PMID:10753311; 2 more
- Grsf1: (TS27, RNA in situ) PMID:16033648
- Epb41l4a: (TS23, RNA in situ) PMID:21267068
- Ssh3: (TS22, RNA in situ) PMID:14531860
- Trim37: (TS22, RNA in situ) PMID:11578880
- Slit2: (TS25, RNA in situ) PMID:10433822; (TS23, RNA in situ) PMID:10433822
- Emb: (TS23, RNA in situ) PMID:21267068
- Avl9 (AVL9 cell migration associated): (TS23, RNA in situ) PMID:21267068
- Zkscan1 (zinc finger with KRAB and SCAN domains 1): (TS23, RNA in situ) PMID:21267068
- Cobl: (TS23, RNA in situ) PMID:21267068
- Nme3: (TS21, RNA in situ) PMID:16082520; (TS23, RNA in situ) PMID:16082520; 1 more
- Rbm3: (TS27, RNA in situ) PMID:16033648
- Bid: (TS23, RNA in situ) PMID:21267068
- Abcg1: (TS23, RNA in situ) PMID:21267068
- Rab11fip4: (TS23, RNA in situ) PMID:21267068
- Ptbp1: (TS24, knock-in reporter) PMID:21423341
- Ivns1abp (influenza virus NS1A binding protein): (TS23, RNA in situ) PMID:21267068
- Prkab2: (TS23, RNA in situ) PMID:21267068
- Fxr1: (TS27, RNA in situ) PMID:16033648
- L1cam: (TS23, RNA in situ) PMID:21267068
- Bicd2: (TS23, RNA in situ) PMID:21267068

Structure: trigeminal ganglion
Identifier: EMAPA:16797
Parent terms: is a cranial ganglion
